# UDP-N-acetylgalactosamine metabolic process

Organism: Sus scrofa
Source: Gene Ontology annotations
Aspect: biological process
Evidence codes: IBA biological aspect of ancestor; IEA electronic annotation

The chemical reactions and pathways involving UDP-N-acetylgalactosamine, a substance composed of N-acetylgalactosamine, a common structural unit of oligosaccharides, in glycosidic linkage with uridine diphosphate.

Genes annotated directly (4):
- B4GALNT2 (beta-1,4-N-acetyl-galactosaminyltransferase 2 (SID blood group)): involved in, IBA
- CSGALNACT1 (chondroitin sulfate N-acetylgalactosaminyltransferase 1): involved in, IEA
- EXTL2 (exostosin like glycosyltransferase 2): involved in, IEA
- LOC110255214 (beta-1,4 N-acetylgalactosaminyltransferase 2): involved in, IBA

Identifier: GO:0019276
Synonyms: UDP-N-acetylgalactosamine metabolism
Parent terms: is a amino sugar metabolic process; is a nucleotide-sugar metabolic process
